Organism: Mus musculus
Source: MSigDB 2026.2.Mm, GO biological process

Members (27):
- Zc3h6 (zinc finger CCCH type containing 6)
- Nelfe (negative elongation factor complex member E, Rdbp)
- Supt5 (suppressor of Ty 5, DSIF elongation factor subunit)
- Zc3h8 (zinc finger CCCH type containing 8)
- Recql5 (RecQ protein-like 5)
- Sirt6 (sirtuin 6)
- Cdkl5 (cyclin dependent kinase like 5)
- Shh (sonic hedgehog signaling molecule)
- Nelfcd (negative elongation factor complex member C/D, Th1l)
- Wdr82 (WD repeat domain containing 82)
- Nelfb (negative elongation factor complex member B)
- Rnf168 (ring finger protein 168)
- Ezh2 (enhancer of zeste 2 polycomb repressive complex 2 subunit)
- Hexim1 (hexamethylene bis-acetamide inducible 1)
- Cdk9 (cyclin dependent kinase 9)
- Hnrnpu (heterogeneous nuclear ribonucleoprotein U)
- Vhl (von Hippel-Lindau tumor suppressor)
- Supt4a (SPT4A, DSIF elongation factor subunit)
- Rnf8 (ring finger protein 8)
- Parp1 (poly (ADP-ribose) polymerase family, member 1)
- Supt4b (SPT4B, DSIF elongation factor subunit)
- Ppp1ca (protein phosphatase 1 catalytic subunit alpha)
- Zc3h4 (zinc finger CCCH-type containing 4)
- Ppp1r10 (protein phosphatase 1, regulatory subunit 10)
- Eapp (E2F-associated phosphoprotein)
- Axin1 (axin 1)
- Nelfa (negative elongation factor complex member A, Whsc2)

Set: GOBP_NEGATIVE_REGULATION_OF_DNA_TEMPLATED_TRANSCRIPTION_ELONGATION
negative regulation of DNA-templated transcription, elongation
Exact source: GO:0032785
